Organism: Caenorhabditis elegans
Source: WormEnrichr library GO Cellular Component AutoRIF Predicted zscore
Set type: genes predicted for the term from their co-expression with genes already linked to it

Genes (200):
ccr-4, B0511.12, hmr-1, pole-1, lam-3, pqn-20, csk-1, mel-28, atm-1, sax-3, R09E10.5, M03C11.3, fzr-1, sfa-1, sdc-3, pqn-80, cdh-3, tln-1, emb-5, wnk-1, T09B4.5, chd-7, him-1, mel-11, vab-1,
pqn-65, cnt-2, mig-38, pqn-87, rga-9, citk-1, plx-2, scc-2, rbc-2, snf-6, F53B3.5, nurf-1, syg-2, sup-37, nab-1, nlr-1, F14B4.1, dpy-17, mep-1, pqn-41, unc-34, ssl-1, let-711, ptp-3, icp-1,
rga-4, hmp-2, ebax-1, sur-2, ifa-3, attf-3, chd-3, tol-1, scc-3, mcd-1, dpy-21, coh-1, apr-1, unc-40, mab-20, F46H5.4, H05C05.1, gogo-1, hcp-1, tsct-2, apc-17, let-418, egl-27, hrpu-1, mtm-3,
syd-2, ldb-1, maco-1, lgl-1, smc-4, spk-1, clec-78, snrp-200, lam-2, arid-1, tam-1, hecd-1, ceh-44, lin-36, dip-2, pqn-59, pop-1, sup-26, hrpr-1, let-502, pat-3, magi-1, npp-3, col-121, dpy-22,
zoo-1, let-526, xpo-1, jmjd-2, crb-1, unc-70, plx-1, M01B12.4, spc-1, unc-44, gei-8, mtm-5, npp-7, ama-1, gsox-1, cpt-1, vps-50, lin-13, afd-1, grdn-1, set-16, ddr-2, lat-1, osg-1, dlgr-1,
Y39G10AR.11, zfp-1, spat-3, lrp-2, rin-1, tlk-1, swsn-4, dys-1, mbk-2, cdc-25.2, sup-17, dpy-28, smc-3, gei-4, tres-1, pbrm-1, T24B8.7, trpp-9, hbl-1, pis-1, swsn-7, C06B8.7, unc-33, cmtr-1, rbm-26,
dlg-1, trr-1, cnk-1, Y75B8A.6, sam-10, Y50D7A.8, sop-3, set-19, rig-4, lam-1, par-3, pqe-1, phf-10, bet-1, mrck-1, hmp-1, gex-2, set-26, ubr-5, Y48G1C.8, let-765, swsn-1, W04A8.6, igcm-3, top-2,
tmem-131, dpy-27, sax-7, ten-1, jac-1, ajm-1, ppm-1.D, baz-2, cbp-1, cam-1, egl-46, src-1, mask-1, cip-2A, cdh-4, ani-1, prp-8, pqn-15, sas-1, sma-1, bltp-2, gck-4, unc-71, rbr-2, efn-4

Gene set: actomyosin (GO:0042641)
